Organism: Homo sapiens
Source: GenCC gene-disease validity submissions

Genes (1):
- RAB3GAP2 (RAB3 GTPase activating non-catalytic protein subunit 2): strong (autosomal recessive, Labcorp Genetics (formerly Invitae)) PMID:16532399 PMID:23420520; strong (autosomal recessive, PanelApp Australia) PMID:20967465 PMID:23420520

Disease: Warburg micro syndrome 2
Identifier: MONDO:0013641
